Organism: Homo sapiens
Source: DSigDB
Evidence: PubChem bioassay activity

Targets (2):
- NFE2L2 (NFE2 like bZIP transcription factor 2): Potency 48.5577 uM
- AR (androgen receptor): Potency 34.8606 uM; AR Potency (uM) 41.6478 uM; AR Potency (uM) 59.1283 uM

Compound: NITROFEN
